Organism: Homo sapiens
Source: Enrichr library Azimuth 2023
Set type: marker genes of a cell type
Resource: https://azimuth.hubmapconsortium.org/

Genes (9):
- HBE1 (hemoglobin subunit epsilon 1)
- EDNRB (endothelin receptor type B)
- TRAPPC3L (trafficking protein particle complex subunit 3L)
- PCDH11X (protocadherin 11 X-linked)
- LINC01069 (long independently transcribed non-coding RNA 1069)
- CDH8 (cadherin 8)
- LINC00943 (long independently transcribed non-coding RNA 943)
- VWC2L (von Willebrand factor C domain containing 2 like)
- SGCZ (sarcoglycan zeta)

Gene list: Motor Cortex-cross-species cluster-Layer 5 Glutamatergic Neuron, Extratelencephalon-Projecting 2
